# GO0048666 neuron development

Organism: Homo sapiens
Source: miEAA, miRWalk GO mature

microRNAs (61):
hsa-let-7b-5p, hsa-let-7c-5p, hsa-let-7e-5p, hsa-miR-1-3p, hsa-miR-100-5p, hsa-miR-103a-3p, hsa-miR-106b-3p, hsa-miR-106b-5p, hsa-miR-122-5p, hsa-miR-125a-5p, hsa-miR-125b-5p, hsa-miR-132-3p, hsa-miR-141-3p, hsa-miR-149-5p, hsa-miR-155-5p, hsa-miR-15b-5p, hsa-miR-16-5p, hsa-miR-17-5p, hsa-miR-181a-5p, hsa-miR-183-5p, hsa-miR-186-5p, hsa-miR-18a-3p, hsa-miR-192-5p, hsa-miR-193a-5p, hsa-miR-193b-3p,
hsa-miR-196a-5p, hsa-miR-197-3p, hsa-miR-199a-5p, hsa-miR-205-5p, hsa-miR-21-5p, hsa-miR-215-5p, hsa-miR-223-3p, hsa-miR-26a-5p, hsa-miR-26b-5p, hsa-miR-29a-3p, hsa-miR-29c-3p, hsa-miR-30a-5p, hsa-miR-30d-5p, hsa-miR-31-5p, hsa-miR-320a-3p, hsa-miR-324-3p, hsa-miR-324-5p, hsa-miR-330-5p, hsa-miR-331-3p, hsa-miR-335-5p, hsa-miR-339-5p, hsa-miR-346, hsa-miR-34a-5p, hsa-miR-375-3p, hsa-miR-378a-3p,
hsa-miR-421, hsa-miR-423-3p, hsa-miR-484, hsa-miR-550a-5p, hsa-miR-562, hsa-miR-615-3p, hsa-miR-744-5p, hsa-miR-877-3p, hsa-miR-92a-3p, hsa-miR-93-3p, hsa-miR-98-5p
